Disease: congenital myopathy 6
Species: Rattus norvegicus
Database: Rat Genome Database disease ontology annotations
Description: A congenital myopathy that is characterized by childhood onset of congenital joint contractures, external ophthalmoplegia, and proximal muscle weakness, and that has material basis in heterozygous, compound heterozygous, or homozygous mutation in the gene encoding myosin heavy chain IIa ( (MYHC2A or MYH2) on chromosome 17p13.
Identifier: DOID:0080719
Synonyms: CMYO6; CMYP6; congenital myopathy 6 with ophthalmoplegia; hereditary inclusion body myopathy-joint contractures-ophthalmoplegia syndrome; IBM3; inclusion body myopathy 3
Parent terms: is a autosomal dominant disease; is a autosomal recessive disease; is a congenital myopathy; is a inclusion body myositis; is a ophthalmoplegia; is a Contracture
Evidence codes: ISO sequence orthology

Genes annotated directly (2):
- Myh2 (myosin heavy chain 2): ISO from CTD; ISO from OMIM; ISO from ClinVar PMID:11114175; 1 more
- Fancg (FA complementation group G): ISO from ClinVar PMID:11438206
